Medullary reticular nucleus, dorsal part
Mus musculus, Enrichr library Allen Brain Atlas

Set type: genes expressed above or below the brain average in a brain structure
Resource: http://www.brain-map.org/

Up-regulated or higher (301):
Jag2, Lsp1, Pnck, Galnt12, Sspo, Veph1, C9ORF173, Bcor, Gfod2, Papln, Pphln1, Eaf1, C7ORF31, Adamts5, Lig1, Mcf2, Dtwd2, Adam32, Pnkd, Asb6, Ank1, C18ORF21, Rhbdd1, Cd22, Mrps10,
Ghsr, Atf3, Stil, Nynrin, Mme, Golt1b, Tmem231, Lpcat2, Hoxb2, Pkd1l3, Hes6, Zup1, Ccdc82, Timp4, Wdr81, Slc40a1, Ubtd1, Aanat, Il21r, Gldn, Hoxc4, Sit1, Camsap3, Hoxb5, Fbxo24,
Cdx2, Nmral1, Cenpl, Pik3cg, Tyw2, Gadd45b, Aste1, Fth1, Or6b1, Itgax, Lipe, Neurog3, Blvra, Wnt1, Itpr2, ZNF444, Dcaf15, Il12rb1, Paqr3, Osbpl1a, Pkmyt1, Rgsl1, Lipt2, Zfp654, Hmgcll1,
Ghrh, Tas1r3, Septin14, Nt5dc1, Plcd4, Ywhaz, ZNF559-ZNF177, Lyz1, Mcc, Dcun1d4, Vars2, Impdh1, Ephx3, Zfp1, Galr1, Tmprss5, St6galnac1, Qtrt2, Pabpc4l, Tnni1, Rbms1, Tas2r146-ps1, Shb, Gabra2, Commd9,
Greb1, Trim72, Cdh3, Tsc22d4, Mpz, Tnfrsf1a, Tigd4, Dnmt3a, Ift122, Olr1, Hibch, Slc34a1, Lman2, Kcnj1, Myc, Eif4b, Hoxc6, Pms2, Kcnk18, Adamts14, Txlng, Pigb, Ap1ar, Itgb1bp2, Uncx,
Akap7, Dipk1a, Nod1, Bcan, Dnai2, Aspg, C1ORF177, Rrm1, Eps8l1, Mmrn2, Gmnn, Fbxo46, Rarres1, Rassf4, Fbxo5, Gpr183, Vwa2, Klhl10, Kat2b, Mat1a, Sgca, Elovl2, Iqcf5, Hjurp, Hand1,
Ucn3, Tyms, Lats1, E2f2, Ociad1, Cpvl, Slc5a2, Pax7, Reps1, Mpp1, Wnt2b, Angptl2, Crlf2, Adgrv1, Lyzl6, Rpap1, Kcnq4, Gne, Xkr9, S1pr3, Arl6ip6, Slc6a16, Hoxb6, Spata9, LOC390937,
Nt5c1b, Zfp2, Ncoa7, Mrpl10, Gpr108, Nherf2, Cckar, Dynlt2b, Ccr5, Pms1, C4ORF22, Nkrf, Cyp26b1, Or5a1, Alms1, Ptprcap, P2rx5, Pigz, Stk31, Elmod2, Eci2, Rab32, Nmu, Adamts3, Lsm1,
Hoxa2, Zbtb1, Cln8, Nxnl2, Ccdc102a, Golt1a, Zcchc8, ZNF519, Ing5, LOC100129361, Or13g1, Pigx, Med4, Lrrc3c, Cpne1, Pdlim2, Znrf2, Acad9, Ubqln2, Stbd1, Ar, Cldnd2, Tfpi, Acbd3, Zfp511,
Unc5b, Hmx1, Cblif, 2510039O18Rik, Or51i2, Polm, Klhl21, Pdzk1, Dmrt3, Fastkd1, Pnpla6, Gsc, Glis2, Arl4c, Flt4, C11ORF73, Pcdhb3, F2rl2, Chrnb1, ZNF764, Lpin1, Tlr5, Cdcp2, Angptl6, Sart1,
Bpifb4, KIAA1919, KIAA0586, Or51s1, Jakmip2, Rnf168, Vip, Adam9, Gpr157, Btbd16, Prickle3, Acr, Tubb4a, Plxdc1, Ing1, Dmxl1, Pilra, Gpx5, Shroom2, Zc3hav1l, Rhof, Trpm1, Tcf7l1, Pcdhb2, Agtrap,
Trpv6, Nbeal2, Slc11a2, Pigo, Ccdc68, Rgs10, Phkg1, Cited1, Gfus, Poglut1, Mto1, Prkd1, Pax8, Aldh3b1, SLCO1A2, Lsm3, Oas2, C5ORF47, Sall2, Mos, Hacd1, Tc2n, Espnl, Sh2d4a, Csrp2,
Fam171a2

Down-regulated or lower (300):
1700024G13Rik, A3galt2, Acp2, Adipoq, Adnp2, Adpgk, Aebp1, Agr3, Ahsa1, Aldh18a1, Aldh3a2, Aldh6a1, Alg9, Alkbh7, Anapc16, Anapc4, Ankmy2, Ankrd23, Anxa13, Api5, Apip, Appl2, Araf, Arcn1, Arid3b,
As3mt, Atad1, Atg13, Atp11b, Rad54l, Atxn7l1, Aup1, Avpr1a, Bank1, Bbs4, Bbs9, Blk, Blvrb, Bnip2, C11ORF30, C12ORF10, C17ORF98, C2ORF72, C7ORF25, Cabp5, Calhm2, Casp7, Ccdc28a, Ccn5, Ccng1,
Ccnj, Cd63, Cdc42ep2, Cdk2ap2, Cenpm, Ces4a, Cfb, Chac2, Chaf1a, Chchd5, Cmpk1, Cnot6l, Cnpy4, Cog2, Commd3, Comt, Cotl1, Cul7, Cyb561d2, Cybb, Cyc1, CYP3A5, Dapk2, Dcaf12, Dera,
Derl1, Dgkg, Dhrs7b, Dhx30, Dhx8, Dnajc4, Dolpp1, Dvl1, Dym, Dync1li1, Dynlrb2, Eci1, Ect2, Eef1b2, Eef1g, Egfl7, Eif2s1, Enpp3, Epcam, Ercc8, Erp44, Exosc7, Fah, Farp2, Fblim1,
Fbxw11, Fbxw4, Fermt1, Fermt2, Ferry3, Flad1, Fmo1, Fndc8, Ftsj3, Gamt, Garin1b, Gast, Gmeb1, Gpr142, Gps1, Gramd1a, Hacl2, Herc1, Hsd17b10, Icos, Ift38, Il4, Ilk, Inmt, Inpp1,
Ivns1abp, Katnal1, Kbtbd2, Kbtbd7, Kcnk10, Klhl31, Lect2, Llgl2, Lmbr1, Lmbrd1, Lrrc3b, Lrrn3, Lxn, Macroh2a1, Bap1, Matn4, Mau2, Mcfd2, Mcrip1, Mdfi, Med27, Med7, Megf6, Mettl22, Mettl8,
Mical1, Micos10, Miox, Mmrn1, Mnd1, Mgat1, Mpped2, Mrpl27, Mrpl35, Msl1, Mtif2, Mtmr10, Mttp, Myl6b, Myod1, Nadsyn1, Nck2, Ncoa3, Ndufaf3, Ndufs4, Nectin2, Nedd8, Nme7, Nnmt, Nono,
Npepps, Nr2c2, Nrarp, Nudc, Nudt1, Oplah, Or52i2, Pa2g4, Padi6, Pank1, Pdx1, Phf23, Pigyl, Pkm, Plod2, Poll, Polr1g, Pprc1, Prdm9, Prkrip1, Prr12, Prr14, Psmd3, Ptges2, Ptgs2,
Ptprn2, Rag2, Rcn3, REG1A, Rhobtb2, Ripk2, Ripk3, Rnase13, Rnasek, Ropn1l, Rprm, Rps15, Rps21, Rtl6, Samd5, Sap30bp, Sar1a, Sdhc, Sell, Senp6, SERPINA1, Setdb1, Setx, Slc16a13, Slc25a35,
Slc25a42, Slc26a11, Slc30a8, Slc34a3, Slc38a10, Slc39a1, Slc66a2, Slc6a19, Smpd4, Snrnp70, Spam1, Spata2, Spats2, Spcs1, Ssr3, St18, St3gal4, St6gal2, Stat6, Stk16, Stx5a, Sulf2, Sult1c2, Syngr1, Tafa3,
Tagap, Tapbpl, Tars1, TAS2R10, Tex13a, Tgfb1, Tmbim6, Tmco6, Tmed7, Tmem161b, Tmem164, Tmem177, Tmem183a, Tmprss11d, Tnfrsf17, Tom1, Trappc9, Trp53rkb, Trpc3, Trpm6, Tspan10, Tubgcp5, Twf2, Ube2a, Ube2h,
Ucp2, Upb1, Use1, Usp46, Vma22, Vps26a, Vps52, Wdr26, Wdr5, Wdr86, Wipf1, Wwp2, Wwtr1, Xpo1, Yipf5, Zfand6, Zfp207, Zfp280d, Zfp354a, Zfp551, Zhx2, ZNF180, ZNF644, ZNF7, Zxdc
